Organism: Homo sapiens
Source: TFLink, small- and large-scale evidence (part 1 of 3)

Targets (10726):
A1BG, A2ML1, AAAS, AACS, AADAT, AAGAB, AAK1, AAMDC, AAMP, AAR2, AARSD1, AASDH, AASDHPPT, ABAT, ABCA1, ABCA10, ABCA12, ABCA2, ABCA4, ABCA5, ABCA7, ABCB10, ABCB4, ABCB6, ABCB7,
ABCB8, ABCB9, ABCC10, ABCC11, ABCC3, ABCC5, ABCC8, ABCD1, ABCD3, ABCF1, ABCF2, ABCF3, ABCG1, ABCG2, ABCG8, ABHD1, ABHD10, ABHD11, ABHD12, ABHD13, ABHD14A, ABHD14A-ACY1, ABHD14B, ABHD16A, ABHD17A,
ABHD17B, ABHD17C, ABHD18, ABHD2, ABHD3, ABHD4, ABHD5, ABI1, ABI2, ABI3, ABI3BP, ABL1, ABLIM1, ABLIM3, ABR, ABRACL, ABRAXAS1, ABT1, ABTB1, ABTB2, ABTB3, ACAA1, ACAA2, ACACA, ACACB,
ACAD10, ACAD11, ACAD8, ACAD9, ACADL, ACADM, ACADSB, ACADVL, ACAN, ACAP1, ACAP2, ACAP3, ACAT2, ACBD4, ACBD5, ACBD6, ACBD7, ACCS, ACE, ACE2, ACER1, ACER2, ACER3, ACIN1, ACKR2,
ACKR5, ACLY, ACMSD, ACOT1, ACOT11, ACOT13, ACOT2, ACOT4, ACOT6, ACOT7, ACOT9, ACOX1, ACOX3, ACOXL, ACP1, ACP2, ACP3, ACP5, ACP6, ACP7, ACRV1, ACSF2, ACSF3, ACSL1, ACSL3,
ACSM3, ACSS1, ACSS2, ACSS3, ACTA2, ACTB, ACTBL2, ACTG1, ACTL6B, ACTMAP, ACTN1, ACTN3, ACTN4, ACTR1A, ACTR1B, ACTR2, ACTR3, ACTR3C, ACTR5, ACTR6, ACVR1, ACVR1B, ACVR1C, ACVR2A, ACVR2B,
ACVRL1, ACY1, ACYP1, ACYP2, ADAD2, ADAM10, ADAM11, ADAM12, ADAM15, ADAM17, ADAM19, ADAM28, ADAM29, ADAM8, ADAM9, ADAMTS1, ADAMTS10, ADAMTS15, ADAMTS17, ADAMTS18, ADAMTS19, ADAMTS20, ADAMTS3, ADAMTS6, ADAMTS7,
ADAMTSL2, ADAMTSL4, ADAP1, ADAP2, ADAR, ADARB1, ADAT1, ADAT2, ADAT3, ADCK2, ADCY3, ADCY5, ADCY6, ADCY7, ADD3, ADGRA1, ADGRA3, ADGRB1, ADGRB3, ADGRE2, ADGRE3, ADGRE5, ADGRF1, ADGRF2P, ADGRF3,
ADGRF4, ADGRF5, ADGRG1, ADGRG3, ADGRG6, ADGRG7, ADGRL1, ADGRL2, ADGRV1, ADH4, ADH5, ADH7, ADHFE1, ADIG, ADIPOQ, ADIPOR1, ADIPOR2, ADIRF, ADISSP, ADK, ADM, ADNP, ADORA2A, ADORA2B, ADPGK,
ADPRH, ADPRHL1, ADPRM, ADRA2A, ADRA2B, ADRA2C, ADRB1, ADRM1, ADSL, ADSS1, ADSS2, ADTRP, AEBP2, AEN, AFAP1, AFAP1L2, AFDN, AFF1, AFF3, AFF4, AFG1L, AFG2A, AFG3L2, AFMID, AFP,
AFTPH, AGAP1, AGAP2, AGAP3, AGBL2, AGBL3, AGBL4, AGBL5, AGFG1, AGFG2, AGGF1, AGK, AGL, AGMAT, AGO1, AGO2, AGO3, AGPAT3, AGPAT5, AGPS, AGR2, AGTPBP1, AGTRAP, AHCTF1, AHCY,
AHCYL1, AHCYL2, AHI1, AHNAK, AHNAK2, AHR, AHRR, AHSA1, AIDA, AIF1L, AIFM1, AIFM3, AIG1, AIMP1, AIMP2, AIRIM, AJUBA, AK2, AK3, AK4, AK5, AK6, AK7, AK9, AKAP1,
AKAP10, AKAP11, AKAP12, AKAP13, AKAP19, AKAP3, AKAP6, AKAP7, AKAP8L, AKAP9, AKIRIN1, AKIRIN2, AKNA, AKNAD1, AKR1A1, AKR1B1, AKR1B15, AKR1C1, AKR1D1, AKR7A2, AKT1, AKT1S1, AKT2, AKT3, AKTIP,
ALAD, ALAS1, ALCAM, ALDH16A1, ALDH18A1, ALDH1A1, ALDH1A2, ALDH1A3, ALDH1B1, ALDH1L2, ALDH3A1, ALDH3A2, ALDH3B1, ALDH3B2, ALDH4A1, ALDH5A1, ALDH6A1, ALDH7A1, ALDH9A1, ALDOA, ALDOC, ALG1, ALG10, ALG10B, ALG12,
ALG13, ALG1L2, ALG2, ALG3, ALG5, ALG6, ALG8, ALK, ALKAL1, ALKBH2, ALKBH3, ALKBH4, ALKBH5, ALKBH8, ALMS1, ALOX12, ALOX5, ALOX5AP, ALOXE3, ALPK1, ALPK2, ALPP, ALS2, ALS2CL, AMDHD1,
AMDHD2, AMELX, AMFR, AMIGO1, AMMECR1L, AMN1, AMOTL1, AMOTL2, AMPD2, AMPD3, AMPH, AMZ1, AMZ2, ANAPC13, ANAPC15, ANAPC16, ANAPC2, ANAPC4, ANAPC5, ANAPC7, ANGEL1, ANGPTL4, ANGPTL6, ANK1, ANK3,
ANKAR, ANKDD1A, ANKEF1, ANKFN1, ANKFY1, ANKHD1, ANKHD1-EIF4EBP3, ANKIB1, ANKLE2, ANKMY1, ANKMY2, ANKRA2, ANKRD1, ANKRD10, ANKRD11, ANKRD12, ANKRD13A, ANKRD13D, ANKRD16, ANKRD17, ANKRD18A, ANKRD18B, ANKRD2, ANKRD20A4P, ANKRD22,
ANKRD23, ANKRD24, ANKRD26, ANKRD28, ANKRD31, ANKRD33B, ANKRD34A, ANKRD35, ANKRD36, ANKRD36B, ANKRD36C, ANKRD37, ANKRD39, ANKRD40, ANKRD40CL, ANKRD44, ANKRD46, ANKRD49, ANKRD50, ANKRD53, ANKRD54, ANKRD65, ANKRD9, ANKS1A, ANKS3,
ANKS6, ANKUB1, ANKZF1, ANLN, ANO1, ANO10, ANO2, ANO6, ANO8, ANO9, ANP32A, ANP32E, ANTKMT, ANTXR2, ANXA1, ANXA11, ANXA2, ANXA2R, ANXA4, ANXA5, ANXA6, ANXA7, ANXA8, ANXA9, AOPEP,
AOX1, AP1AR, AP1B1, AP1G1, AP1G2, AP1M1, AP1S1, AP1S2, AP2A1, AP2A2, AP2M1, AP2S1, AP3B1, AP3B2, AP3D1, AP3M1, AP3S1, AP3S2, AP4B1, AP4E1, AP4M1, AP4S1, AP5B1, AP5M1, AP5Z1,
APBA1, APBA2, APBA3, APBB1, APBB1IP, APBB2, APBB3, APC, APC2, APCDD1L, APEH, APEX2, APH1A, APH1B, API5, APLP1, APLP2, APMAP, APOA2, APOA5, APOBEC3B, APOBEC3C, APOBEC3D, APOBEC3H, APOL1,
APOL2, APOL3, APOL4, APOL6, APOLD1, APOO, APP, APPBP2, APPL2, APRT, APTX, AQP11, AQP3, AQP4, AQP5, AQP9, AQR, AR, ARAP1, ARAP2, ARAP3, ARB2A, ARC, AREL1, ARF1,
ARF3, ARF4, ARF6, ARFGAP1, ARFGAP2, ARFGAP3, ARFGEF2, ARFIP1, ARG2, ARGLU1, ARHGAP1, ARHGAP10, ARHGAP11A, ARHGAP12, ARHGAP15, ARHGAP17, ARHGAP18, ARHGAP21, ARHGAP22, ARHGAP24, ARHGAP25, ARHGAP26, ARHGAP27, ARHGAP28, ARHGAP29,
ARHGAP31, ARHGAP32, ARHGAP33, ARHGAP4, ARHGAP40, ARHGAP42, ARHGAP44, ARHGAP45, ARHGDIA, ARHGDIB, ARHGDIG, ARHGEF1, ARHGEF10L, ARHGEF11, ARHGEF12, ARHGEF16, ARHGEF17, ARHGEF19, ARHGEF2, ARHGEF25, ARHGEF28, ARHGEF3, ARHGEF37, ARHGEF38, ARHGEF39,
ARHGEF4, ARHGEF40, ARHGEF6, ARHGEF7, ARHGEF9, ARID1A, ARID1B, ARID2, ARID3B, ARID3C, ARID4A, ARID4B, ARID5B, ARIH1, ARIH2, ARL1, ARL11, ARL13B, ARL14, ARL14EP, ARL15, ARL16, ARL2BP, ARL3, ARL4A,
ARL5B, ARL6, ARL6IP1, ARL6IP5, ARL6IP6, ARL8B, ARLN, ARMC1, ARMC10, ARMC5, ARMC8, ARMC9, ARMCX1, ARMCX3, ARMCX4, ARMCX6, ARMH1, ARMH3, ARMH4, ARNT, ARNT2, ARPC1A, ARPC1B, ARPC2, ARPC3,
ARPC4, ARPC4-TTLL3, ARPC5, ARPC5L, ARPP21, ARRB1, ARRB2, ARRDC1, ARRDC2, ARRDC3, ARSA, ARSD, ARSG, ARSI, ART3, ART5, ARTN, ARV1, ARVCF, ARX, ASAH1, ASAH2B, ASAP1, ASAP2, ASB1,
ASB15, ASB16, ASB3, ASB6, ASB8, ASB9, ASCC1, ASCC2, ASCC3, ASCL4, ASCL5, ASDURF, ASF1A, ASH1L, ASH2L, ASIC1, ASL, ASNS, ASNSD1, ASPH, ASPSCR1, ASS1, ASTE1, ASTL, ASTN1,
ASTN2, ASXL1, ASXL2, ASXL3, ASZ1, ATAD1, ATAD2, ATAD2B, ATAD3A, ATAD3B, ATAD5, ATAT1, ATE1, ATF2, ATF3, ATF4, ATF5, ATF6, ATF6B, ATF7, ATF7-NPFF, ATF7IP, ATF7IP2, ATG101, ATG12,
ATG13, ATG14, ATG16L1, ATG16L2, ATG2A, ATG2B, ATG3, ATG4B, ATG5, ATG7, ATG9A, ATG9B, ATIC, ATL1, ATL2, ATL3, ATM, ATMIN, ATN1, ATOH8, ATOSA, ATOSB, ATOX1, ATP10A, ATP10D,
ATP11C, ATP12A, ATP13A1, ATP13A3, ATP13A4, ATP13A5, ATP1A1, ATP1A3, ATP1B1, ATP1B3, ATP23, ATP2A2, ATP2A3, ATP2B1, ATP2B2, ATP2B4, ATP2C1, ATP2C2, ATP4A, ATP5F1C, ATP5F1D, ATP5F1E, ATP5IF1, ATP5MC1, ATP5ME,
ATP5MF, ATP5MF-PTCD1, ATP5MG, ATP5MJ, ATP5PB, ATP5PD, ATP5PF, ATP5PO, ATP6AP1, ATP6V0A1, ATP6V0A2, ATP6V0A4, ATP6V0B, ATP6V0C, ATP6V0D1, ATP6V0D2, ATP6V0E2, ATP6V1A, ATP6V1B1, ATP6V1B2, ATP6V1D, ATP6V1E1, ATP6V1G1, ATP6V1G2, ATP6V1G2-DDX39B,
ATP6V1G3, ATP6V1H, ATP8A1, ATP8B1, ATP8B2, ATP8B3, ATP8B4, ATP9B, ATPSCKMT, ATR, ATRAID, ATRIP, ATRN, ATXN1, ATXN10, ATXN1L, ATXN2, ATXN2L, ATXN7, ATXN7L1, ATXN7L2, AUP1, AURKA, AURKAIP1, AUTS2,
AVL9, AVPI1, AXIN1, AXIN2, AXL, AZI2, AZIN1, B3GALNT1, B3GALNT2, B3GALT4, B3GALT5, B3GALT6, B3GAT1, B3GAT3, B3GLCT, B3GNT2, B3GNT3, B3GNT4, B3GNT5, B3GNT7, B3GNT8, B4GALNT2, B4GALNT3, B4GALT1, B4GALT3,
B4GALT4, B4GALT6, B4GALT7, B4GAT1, B9D1, BAALC, BABAM1, BABAM2, BACE1, BACE2, BACH1, BACH2, BAD, BAG1, BAG3, BAHCC1, BAHD1, BAIAP2, BAIAP2L1, BAIAP3, BAK1, BAMBI, BANF1, BANK1, BANP,
BAP1, BARD1, BARHL1, BASP1, BATF, BAX, BAZ1A, BAZ1B, BAZ2A, BAZ2B, BBC3, BBIP1, BBLN, BBOF1, BBOX1, BBS2, BBS4, BBX, BCAM, BCAP29, BCAP31, BCAR1, BCAR3, BCAS1, BCAS2,
BCAS3, BCAS4, BCAT2, BCCIP, BCDIN3D, BCKDHA, BCKDHB, BCKDK, BCL10, BCL11A, BCL11B, BCL2, BCL2L1, BCL2L11, BCL2L12, BCL2L13, BCL2L14, BCL2L2, BCL3, BCL6, BCL7A, BCL7B, BCL7C, BCL9, BCL9L,
BCLAF1, BCORL1, BCR, BCS1L, BDH1, BDKRB1, BDKRB2, BDNF, BDP1, BEAN1, BECN1, BEGAIN, BEND3, BEND5, BEND6, BEND7, BEST3, BET1, BET1L, BEX3, BEX4, BFAR, BFSP1, BHLHE40, BHLHE41,
BHMT2, BICD1, BICD2, BICDL1, BICDL2, BICRA, BICRAL, BIN2, BIRC2, BIRC5, BIRC6, BIVM, BKGD, BLCAP, BLM, BLMH, BLNK, BLOC1S1, BLOC1S2, BLOC1S3, BLOC1S4, BLOC1S5, BLOC1S5-TXNDC5, BLOC1S6, BLTP2,
BLTP3A, BLVRA, BLVRB, BLZF1, BMAL1, BMAL2, BMERB1, BMF, BMP2, BMP4, BMP6, BMP7, BMP8A, BMPER, BMPR1B, BMPR2, BMS1, BNC1, BNC2, BNIP1, BNIP3, BNIP3L, BNIPL, BOC, BOD1,
BOD1L1, BOLA1, BOLA3, BOP1, BORCS5, BORCS7, BORCS7-ASMT, BORCS8, BPGM, BPI, BPNT2, BPTF, BRAF, BRAP, BRAT1, BRCA1, BRCA2, BRD2, BRD3, BRD3OS, BRD4, BRD8, BRD9, BRF1, BRI3,
BRICD5, BRINP2, BRINP3, BRIP1, BRIX1, BRK1, BRME1, BRMS1, BRMS1L, BROX, BRPF1, BRPF3, BRSK1, BRWD1, BSCL2, BSDC1, BSG, BSX, BTAF1, BTBD1, BTBD10, BTBD19, BTBD3, BTBD6, BTBD7,
BTBD9, BTC, BTD, BTF3, BTF3L4, BTG1, BTN2A2, BTN3A3, BTNL9, BUB1, BUB1B, BUB3, BUD13, BUD23, BUD31, BYSL, BZW1, BZW2, C11orf24, C11orf52, C11orf65, C11orf68, C11orf71, C11orf98, C12orf42,
C13orf46, C14orf119, C14orf93, C15orf61, C15orf62, C16orf46, C16orf86, C17orf67, C17orf75, C18orf21, C18orf32, C19orf33, C19orf47, C19orf48P, C19orf73, C19orf81, C1D, C1GALT1, C1GALT1C1L, C1orf116, C1orf122, C1orf159, C1orf162, C1orf167, C1orf174,
C1orf21, C1orf210, C1orf216, C1orf226, C1orf232, C1orf35, C1orf52, C1orf53, C1orf54, C1orf56, C1orf74, C1orf87, C1QL4, C1QTNF5, C1QTNF6, C1QTNF7, C1QTNF9, C1RL, C1S, C2, C20orf203, C20orf96, C21orf58, C22orf39, C2CD2L,
C2CD3, C2CD4A, C2CD4D, C2CD5, C2orf15, C2orf42, C2orf68, C2orf69, C2orf81, C2orf92, C3orf38, C3orf49, C3orf52, C3orf80, C3orf86P, C4BPB, C4orf33, C4orf36, C4orf46, C4orf54, C5AR1, C5AR2, C5orf15, C5orf22, C5orf24,
C5orf34, C5orf46, C5orf52, C5orf67, C6orf120, C6orf132, C6orf141, C6orf15, C6orf47, C6orf52, C7orf25, C8G, C8orf44, C8orf48, C8orf58, C8orf89, C9, C9orf152, C9orf43, C9orf72, C9orf78, C9orf85, CA1, CA12, CA13,
CA5B, CAAP1, CAB39, CAB39L, CABCOCO1, CABIN1, CABLES1, CABLES2, CABP4, CACNA1A, CACNA1D, CACNA2D2, CACNA2D4, CACNB1, CACNB3, CACNG2, CACNG6, CACNG8, CACTIN, CACUL1, CAD, CADM1, CADM2, CADPS, CAGE1,
CALB1, CALB2, CALCA, CALCOCO1, CALCOCO2, CALCRL, CALD1, CALHM2, CALHM3, CALHM4, CALHM6, CALM1, CALM2, CALM3, CALML4, CALML5, CALR, CALU, CALY, CAMK1, CAMK2A, CAMK2B, CAMK2G, CAMK2N1, CAMKK1,
CAMKMT, CAMP, CAMSAP2, CAMTA1, CAND1, CANT1, CANX, CAP1, CAPG, CAPN1, CAPN12, CAPN13, CAPN14, CAPN15, CAPN2, CAPN5, CAPN8, CAPNS1, CAPNS2, CAPRIN1, CAPRIN2, CAPS, CAPS2, CAPSL, CAPZA1,
CAPZB, CARD10, CARD14, CARD19, CARD6, CARD8, CARD9, CARF, CARHSP1, CARINH, CARM1, CARMIL1, CARMIL2, CARMIL3, CARS1, CARS2, CASC3, CASD1, CASK, CASKIN2, CASP1, CASP10, CASP2, CASP3, CASP6,
CASP7, CASP8, CASP9, CASS4, CAST, CASTOR1, CASTOR3P, CASZ1, CAT, CATIP, CATSPER4, CATSPERB, CATSPERD, CATSPERE, CATSPERG, CATSPERQ, CAV1, CAV2, CAVIN2, CBFA2T2, CBFA2T3, CBFB, CBL, CBLB, CBLC,
CBLL1, CBLN1, CBLN3, CBR1, CBR4, CBX1, CBX2, CBX3, CBX4, CBX5, CBX6, CBX8, CC2D1A, CC2D1B, CC2D2A, CC2D2B, CCAR1, CCDC102A, CCDC102B, CCDC107, CCDC112, CCDC12, CCDC120, CCDC121, CCDC122,
CCDC125, CCDC126, CCDC127, CCDC134, CCDC138, CCDC142, CCDC146, CCDC148, CCDC149, CCDC15, CCDC150, CCDC157, CCDC159, CCDC163, CCDC169, CCDC171, CCDC174, CCDC18, CCDC180, CCDC183, CCDC184, CCDC186, CCDC191, CCDC192, CCDC194,
CCDC196, CCDC24, CCDC28A, CCDC28A-AS1, CCDC32, CCDC34, CCDC38, CCDC39, CCDC40, CCDC50, CCDC51, CCDC54, CCDC57, CCDC59, CCDC6, CCDC60, CCDC61, CCDC69, CCDC7, CCDC77, CCDC78, CCDC81, CCDC83, CCDC85B, CCDC85C,
CCDC86, CCDC88A, CCDC88B, CCDC88C, CCDC89, CCDC9, CCDC90B, CCDC91, CCDC93, CCDC9B, CCHCR1, CCL20, CCL28, CCM2, CCM2L, CCN1, CCN2, CCN5, CCNA2, CCNB1, CCNB1IP1, CCNB2, CCNC, CCND1, CCND2,
CCND3, CCNE1, CCNE2, CCNG1, CCNG2, CCNH, CCNI, CCNJ, CCNK, CCNL1, CCNO, CCNT1, CCNT2, CCNY, CCNYL1, CCP110, CCPG1, CCR3, CCSAP, CCSER2, CCT2, CCT3, CCT4, CCT5, CCT6A,
CCT7, CCT8, CCZ1B, CD101, CD109, CD151, CD163L1, CD164, CD19, CD209, CD22, CD24, CD244, CD247, CD27, CD274, CD276, CD2BP2, CD300H, CD300LG, CD320, CD34, CD36, CD46, CD47,
CD55, CD58, CD63, CD68, CD69, CD7, CD72, CD79B, CD81, CD82, CD9, CD99, CDADC1, CDAN1, CDC14B, CDC16, CDC20, CDC20B, CDC25A, CDC25B, CDC25C, CDC34, CDC37, CDC37L1, CDC40,
CDC42, CDC42BPA, CDC42BPB, CDC42EP1, CDC42EP2, CDC42EP3, CDC42EP4, CDC42EP5, CDC42SE1, CDC50A, CDC73, CDCA2, CDCA3, CDCA5, CDCA7, CDCA7L, CDCA8, CDCP1, CDCP2, CDH1, CDH20, CDH22, CDH23, CDH24, CDH26,
CDH3, CDH5, CDH6, CDH7, CDHR2, CDHR3, CDIN1, CDIP1, CDIPT, CDK13, CDK14, CDK16, CDK18, CDK19, CDK2, CDK20, CDK2AP1, CDK2AP2, CDK3, CDK4, CDK5, CDK5RAP1, CDK5RAP2, CDK5RAP3, CDK6,
CDK7, CDK9, CDKAL1, CDKL2, CDKL3, CDKN1A, CDKN1B, CDKN2A, CDKN2AIP, CDKN2C, CDKN2D, CDNF, CDON, CDPF1, CDR2, CDR2L, CDRT4, CDS1, CDS2, CDT1, CDV3, CDYL, CDYL2, CEACAM19, CEACAM6,
CEBPA, CEBPB, CEBPD, CEBPG, CEBPZ, CEL, CELF1, CELF2, CELF3, CELF4, CELF6, CELSR1, CELSR2, CEMIP, CEMIP2, CEMP1, CENPA, CENPB, CENPC, CENPE, CENPF, CENPH, CENPL, CENPM, CENPN,
CENPO, CENPP, CENPS, CENPS-CORT, CENPT, CENPU, CENPW, CEP104, CEP112, CEP120, CEP128, CEP131, CEP135, CEP152, CEP162, CEP164, CEP170, CEP19, CEP192, CEP20, CEP250, CEP290, CEP295, CEP295NL, CEP350,
CEP43, CEP44, CEP55, CEP57L1, CEP63, CEP70, CEP76, CEP78, CEP83, CEP85, CEP89, CEP95, CEPT1, CERCAM, CERKL, CERS1, CERS2, CERS4, CERS5, CERS6, CERT1, CES1, CES2, CES3, CES4A,
CETN3, CFAP100, CFAP144, CFAP157, CFAP161, CFAP20, CFAP206, CFAP20DC, CFAP210, CFAP221, CFAP251, CFAP276, CFAP36, CFAP410, CFAP418, CFAP45, CFAP53, CFAP54, CFAP61, CFAP65, CFAP68, CFAP69, CFAP73, CFAP74, CFAP77,
CFAP90, CFAP91, CFAP92, CFAP95, CFAP97, CFAP97D1, CFAP99, CFB, CFDP1, CFH, CFL1, CFL2, CFLAR, CFP, CGB7, CGGBP1, CGN, CGRRF1, CH25H, CHAC1, CHAMP1, CHCHD1, CHCHD10, CHCHD5, CHCHD6,
CHCHD7, CHCT1, CHD1L, CHD2, CHD3, CHD4, CHD5, CHD6, CHD8, CHD9, CHEK1, CHEK2, CHERP, CHFR, CHGB, CHI3L2, CHIA, CHIC2, CHID1, CHIT1, CHKA, CHKB, CHKB-CPT1B, CHLSN, CHML,
CHMP1A, CHMP1B, CHMP2A, CHMP3, CHMP4A, CHMP4B, CHMP4C, CHMP5, CHMP6, CHMP7, CHN1, CHN2, CHORDC1, CHP1, CHPF, CHPT1, CHRD, CHRM4, CHRM5, CHRNA4, CHRNA5, CHRNA6, CHRNE, CHRNG, CHST10,
CHST11, CHST12, CHST15, CHST4, CHST6, CHST8, CHSY1, CHSY3, CHTF18, CHTOP, CHUK, CIAO1, CIAO3, CIAPIN1, CIB1, CIB4, CIBAR1, CIC, CIDEA, CIDEC, CILK1, CIMAP2, CIMIP1, CIMIP6, CINP,
CIP2A, CIPC, CIRBP, CIROZ, CIRSR, CISD1, CISH, CIT, CITED1, CITED2, CITED4, CIZ1, CKAP2, CKAP2L, CKAP4, CKAP5, CKB, CKMT2, CKS1B, CKS2, CLASP1, CLASP2, CLASRP, CLBA1, CLCA2,
CLCC1, CLCF1, CLCN2, CLCN3, CLCN4, CLCN6, CLCN7, CLCNKA, CLDN1, CLDN10, CLDN11, CLDN12, CLDN16, CLDN19, CLDN23, CLDN24, CLDN25, CLDN3, CLDN4, CLDN6, CLDN7, CLDN8, CLDND2, CLEC16A, CLEC19A,
CLEC2A, CLEC2D, CLEC3B, CLEC4M, CLEC7A, CLGN, CLIC1, CLIC2, CLIC3, CLIC4, CLINT1, CLIP1, CLIP2, CLIP4, CLK2, CLK3, CLK4, CLMB, CLMN, CLN3, CLN5, CLN6, CLN8, CLNK, CLNS1A,
CLP1, CLPB, CLPP, CLPSL1, CLPSL2, CLPTM1L, CLPX, CLSPN, CLSTN1, CLSTN3, CLTA, CLTB, CLTC, CLTCL1, CLU, CLUH, CLUL1, CLVS1, CLYBL, CMAS, CMBL, CMC1, CMC2, CMSS1, CMTM3,
CMTM4, CMTM7, CMTM8, CMTR1, CMTR2, CNDP1, CNDP2, CNGA1, CNGB1, CNIH2, CNIH3, CNIH4, CNKSR1, CNKSR3, CNNM2, CNNM3, CNNM4, CNOT10, CNOT11, CNOT12, CNOT2, CNOT3, CNOT6, CNOT6L, CNOT7,
CNOT8, CNOT9, CNP, CNPPD1, CNPY2, CNPY4, CNST, CNTF, CNTLN, CNTN1, CNTN4, CNTNAP2, CNTNAP5, CNTRL, CNTROB, COA1, COA4, COA5, COA7, COA8, COBL, COBLL1, COCH, COG2, COG3,
COG5, COG7, COG8, COIL, COL12A1, COL13A1, COL14A1, COL16A1, COL18A1, COL1A1, COL22A1, COL23A1, COL26A1, COL27A1, COL4A2, COL4A3, COL4A4, COL4A5, COL4A6, COL5A3, COL7A1, COL8A1, COL8A2, COL9A2, COL9A3,
COLGALT1, COMMD10, COMMD2, COMMD3, COMMD4, COMMD5, COMMD6, COMMD7, COMMD8, COMMD9, COMT, COMTD1, COP1, COPA, COPB2, COPG1, COPRS, COPS2, COPS4, COPS5, COPS7A, COPS7B, COPS8, COQ10A, COQ10B,
COQ2, COQ5, COQ6, COQ7, COQ8A, COQ8B, COQ9, CORO1A, CORO1B, CORO1C, CORO2A, CORO2B, CORO6, CORO7, COTL1, COX10, COX11, COX14, COX15, COX16, COX17, COX18, COX19, COX20, COX4I1,
COX5A, COX5B, COX6B2, COX6C, COX7A2L, COXFA4, COXFA4L2, COXFA4L3, CP, CPA4, CPA5, CPA6, CPAMD8, CPAP, CPD, CPE, CPEB2, CPEB3, CPED1, CPLANE2, CPLX2, CPM, CPNE1, CPNE2, CPNE3,
CPNE4, CPNE5, CPNE6, CPNE8, CPNE9, CPOX, CPPED1, CPQ, CPSF1, CPSF2, CPSF4, CPSF6, CPSF7, CPT1A, CPT1B, CPT1C, CPTP, CPVL, CRABP2, CRACDL, CRACR2A, CRACR2B, CRADD, CRAMP1, CRAT,
CRB2, CRB3, CRBN, CRCT1, CREB1, CREB3, CREB3L1, CREB3L2, CREB3L4, CREB5, CREBBP, CREBRF, CREBZF, CREG1, CREG2, CRELD2, CREM, CRHR1, CRIM1, CRIP2, CRIP3, CRIPAK, CRIPT, CRISP3, CRISPLD1,
CRISPLD2, CRKL, CRLF1, CRLF3, CRLS1, CRMP1, CRNKL1, CROCC2, CROT, CRPPA, CRTAM, CRTAP, CRTC1, CRTC2, CRTC3, CRY1, CRY2, CRYAB, CRYBB3, CRYBG1, CRYBG2, CRYBG3, CRYGN, CRYL1, CRYZ,
CRYZL1, CS, CSAD, CSDE1, CSF1R, CSF2, CSF2RA, CSF2RB, CSGALNACT1, CSGALNACT2, CSH2, CSK, CSKMT, CSMD3, CSNK1A1, CSNK1D, CSNK1E, CSNK1G1, CSNK1G2, CSNK1G3, CSPP1, CSRNP2, CSRP1, CSRP2, CST3,
CST5, CST6, CST9, CSTA, CSTB, CSTF1, CSTF2, CSTF2T, CSTF3, CT62, CT83, CTBP1, CTBP2, CTBS, CTC1, CTCF, CTDNEP1, CTDSP1, CTDSP2, CTDSPL, CTDSPL2, CTF1, CTH, CTHRC1, CTIF,
CTNNA1, CTNNB1, CTNNBIP1, CTNNBL1, CTNND1, CTNND2, CTNS, CTPS1, CTPS2, CTR9, CTRB1, CTSA, CTSB, CTSC, CTSD, CTSE, CTSH, CTSL, CTSO, CTSS, CTSV, CTTN, CTTNBP2, CTTNBP2NL, CTU1,
CTU2, CUEDC1, CUEDC2, CUL2, CUL3, CUL4A, CUL4B, CUL5, CUL7, CUL9, CUTC, CUX1, CUZD1, CWC22, CWC27, CWF19L1, CWF19L2, CXADR, CXCL1, CXCL16, CXCL17, CXCL3, CXCL8, CXCR1, CXorf58,
CXXC1, CXXC5, CYB561, CYB561A3, CYB561D1, CYB5A, CYB5B, CYB5D1, CYB5D2, CYB5R3, CYB5R5, CYBA, CYBC1, CYBRD1, CYC1, CYCS, CYFIP1, CYFIP2, CYGB, CYLC2, CYLD, CYP11A1, CYP19A1, CYP1A1, CYP1B1,
CYP24A1, CYP27A1, CYP27B1, CYP2C18, CYP2E1, CYP2F1, CYP2R1, CYP2U1, CYP2W1, CYP39A1, CYP3A43, CYP46A1, CYP4B1, CYP4F11, CYP4F12, CYP4F22, CYP4F3, CYP4F8, CYP4V2, CYP4Z1, CYREN, CYRIA, CYRIB, CYSRT1, CYSTM1,
CYTH1, CYTH2, CYTH3, CYTH4, CZIB, D2HGDH, DAAM1, DAB1, DAB2, DAB2IP, DACH1, DACT2, DACT3, DAG1, DAGLB, DALRD3, DAND5, DAP, DAP3, DAPK1, DAPK3, DAPP1, DARS2, DAW1, DAXX,
DAZAP1, DAZAP2, DBF4, DBN1, DBNDD2, DBNL, DBP, DBT, DCAF10, DCAF13, DCAF15, DCAF16, DCAF17, DCAF4, DCAF5, DCAF8, DCAKD, DCBLD1, DCBLD2, DCDC2, DCK, DCLRE1B, DCLRE1C, DCP1A, DCP1B,
DCP2, DCPH1, DCST2, DCTD, DCTN3, DCTN4, DCTN5, DCUN1D2, DCUN1D3, DCUN1D4, DCUN1D5, DCXR, DDAH1, DDAH2, DDB1, DDB2, DDHD1, DDHD2, DDI2, DDIT3, DDIT4, DDN, DDOST, DDR1, DDX11,
DDX17, DDX19B, DDX21, DDX24, DDX27, DDX31, DDX39A, DDX39B, DDX3X, DDX3Y, DDX41, DDX42, DDX46, DDX47, DDX5, DDX50, DDX51, DDX52, DDX54, DDX55, DDX56, DDX59, DDX6, DDX60L, DEAF1,
DECR1, DECR2, DEDD, DEF6, DEF8, DEFB134, DEGS1, DEGS2, DELE1, DELEC1, DENND10, DENND11, DENND1B, DENND2A, DENND2B, DENND2C, DENND2D, DENND3, DENND4A, DENND4B, DENND4C, DENND5A, DENND6A, DENND6B, DENR,
DEPDC1, DEPDC1B, DEPDC4, DEPDC5, DEPP1, DEPTOR, DERA, DERL1, DERL2, DESI2, DET1, DEXI, DFFA, DGAT1, DGAT2, DGCR8, DGKA, DGKE, DGKH, DGKI, DGKQ, DGKZ, DGLUCY, DGUOK, DHCR24,
DHCR7, DHDDS, DHFR, DHODH, DHPS, DHRS11, DHRS12, DHRS13, DHRS3, DHRS4, DHRS4L2, DHRS7, DHRS9, DHTKD1, DHX29, DHX32, DHX35, DHX37, DHX57, DHX58, DHX8, DHX9, DIABLO, DIAPH1, DIAPH2,
DIAPH3, DIDO1, DIMT1, DIO1, DIO2, DIP2A, DIP2B, DIP2C, DIPK1A, DIPK2A, DIRAS1, DIS3L, DIXDC1, DKK1, DKK2, DKK3, DKK4, DKKL1, DLAT, DLC1, DLD, DLEU1, DLEU7, DLG1, DLG2,
DLG4, DLG5, DLGAP3, DLGAP4, DLGAP5, DLL1, DLL3, DLST, DLX1, DLX2, DLX3, DLX4, DLX5, DMAC2, DMAC2L, DMAP1, DMD, DMGDH, DMKN, DMPK, DMRT2, DMRTA1, DMTF1, DMTN, DMXL1,
DMXL2, DNAAF1, DNAAF10, DNAAF3, DNAAF4, DNAAF5, DNAAF6, DNAAF9, DNAH10, DNAH11, DNAH12, DNAH2, DNAH3, DNAH5, DNAH7, DNAI1, DNAI4, DNAI7, DNAJA2, DNAJA3, DNAJA4, DNAJB1, DNAJB11, DNAJB12, DNAJB13,
DNAJB14, DNAJB2, DNAJB4, DNAJB5, DNAJB6, DNAJB9, DNAJC1, DNAJC10, DNAJC11, DNAJC13, DNAJC14, DNAJC16, DNAJC17, DNAJC18, DNAJC19, DNAJC2, DNAJC21, DNAJC22, DNAJC25, DNAJC25-GNG10, DNAJC27, DNAJC30, DNAJC4, DNAJC5, DNAJC5B,
DNAJC6, DNAJC8, DNAL1, DNALI1, DNASE1, DNASE1L1, DNASE1L2, DNASE1L3, DNER, DNHD1, DNM1L, DNM2, DNMBP, DNMT1, DNMT3A, DNMT3B, DNPEP, DNPH1, DNTT, DNTTIP1, DNTTIP2, DOCK1, DOCK10, DOCK2, DOCK3,
DOCK4, DOCK6, DOCK7, DOCK8, DOCK9, DOK1, DOK7, DONSON, DOP1B, DOT1L, DPAGT1, DPCD, DPEP1, DPF1, DPF2, DPF3, DPH1, DPH2, DPH3, DPH6, DPH7, DPM1, DPM2, DPP3, DPP4,
DPP8, DPP9, DPY19L1, DPY19L2, DPY19L3, DPY19L4, DPY30, DPYD, DPYSL2, DPYSL3, DR1, DRAM1, DRAM2, DRAP1, DRAXIN, DRC1, DRC12, DRC3, DRC4, DRC8, DRC9, DRG1, DRG2, DROSHA, DRP2,
DSC2, DSC3, DSCC1, DSG2, DSG3, DSN1, DSP, DSPP, DST, DSTN, DSTYK, DTD1, DTD2, DTL, DTNA, DTNB, DTWD1, DTWD2, DTX1, DTX3, DTX3L, DUOX1, DUOXA1, DUS1L, DUS3L,
DUS4L, DUSP1, DUSP10, DUSP11, DUSP12, DUSP13B, DUSP14, DUSP16, DUSP18, DUSP19, DUSP2, DUSP22, DUSP23, DUSP28, DUSP3, DUSP4, DUSP5, DUSP6, DUSP7, DUSP8, DUSP9, DUX4, DVL2, DVL3, DXO,
DYM, DYNC1I1, DYNC1I2, DYNC2H1, DYNC2I1, DYNC2I2, DYNC2LI1, DYNLL1, DYNLRB1, DYNLRB2, DYNLT1, DYNLT2, DYNLT2B, DYNLT4, DYRK1A, DYRK1B, DYRK2, DYRK3, DYRK4, DYSF, DZANK1, DZIP1L, DZIP3, E2F2, E2F3,
E2F4, E2F5, E2F7, E2F8, EAF2, EAPP, EARS2, EBAG9, EBF1, EBF2, EBF4, EBLN1, EBPL, ECD, ECE1, ECE2, ECH1, ECHDC2, ECHDC3, ECI1, ECI2, ECM1, ECPAS, ECSIT, EDARADD,
EDDM3A, EDEM1, EDEM2, EDEM3, EDF1, EDN1, EDN2, EDN3, EDRF1, EEA1, EED, EEF1A1, EEF1A2, EEF1AKMT3, EEF1AKMT4, EEF1AKMT4-ECE2, EEF1B2, EEF1D, EEF1E1, EEF1E1-BLOC1S5, EEF1G, EEF2, EEF2K, EEF2KMT, EEFSEC,
EEIG1, EEIG2, EEPD1, EFCAB10, EFCAB11, EFCAB13, EFCAB14, EFCAB7, EFCAB8, EFEMP2, EFHC1, EFHD1, EFHD2, EFL1, EFNA1, EFNA2, EFNA3, EFNA4, EFNA5, EFNB2, EFNB3, EFR3A, EFR3B, EFS, EFTUD2,
EGF, EGFL8, EGFR, EGLN2, EGLN3, EGR1, EGR2, EHBP1, EHBP1L1, EHD1, EHD2, EHD3, EHD4, EHF, EHHADH, EHMT1, EI24, EID2, EID2B, EIF1, EIF1AD, EIF1AX, EIF1B, EIF2A, EIF2AK1,
EIF2AK2, EIF2AK3, EIF2AK4, EIF2B1, EIF2B2, EIF2B4, EIF2B5, EIF2D, EIF2S1, EIF2S3, EIF3B, EIF3D, EIF3E, EIF3H, EIF3K, EIF3L, EIF3M, EIF4A1, EIF4A2, EIF4B, EIF4E, EIF4E1B, EIF4E2, EIF4EBP3, EIF4ENIF1,
EIF4G1, EIF4G3, EIF4H, EIF5, EIF5A, EIF5A2, EIF5B, EIF6, EIPR1, ELAC2, ELAPOR1, ELAPOR2, ELAVL3, ELAVL4, ELF1, ELF2, ELF3, ELF4, ELF5, ELK1, ELK3, ELL, ELL2, ELL3, ELMO3,
ELMOD2, ELMOD3, ELN, ELOB, ELOC, ELOF1, ELOVL1, ELOVL3, ELOVL6, ELOVL7, ELP2, ELP3, ELP5, ELP6, EMC1, EMC2, EMC3, EMC6, EMC7, EMC8, EMC9, EMD, EME1, EME2, EMG1,
EMID1, EMILIN2, EML1, EML2, EML3, EML4, EML5, EML6, EMP1, EMP2, EMP3, EMSY, ENAH, ENAM, ENC1, ENDOD1, ENDOG, ENDOU, ENG, ENGASE, ENHO, ENKD1, ENKUR, ENO1, ENO3,
ENO4, ENOPH1, ENOSF1, ENOX2, ENSA, ENTPD1, ENTPD2, ENTPD4, ENTPD5, ENTPD6, ENTPD7, ENTPD8, ENTREP1, ENTREP2, ENY2, EOGT, EOLA1, EP300, EP400, EP400P1, EPAS1, EPB41, EPB41L1, EPB41L2, EPB41L4A,
EPB41L4B, EPB41L5, EPB42, EPC1, EPCAM, EPDR1, EPG5, EPGN, EPHA1, EPHA10, EPHA2, EPHA3, EPHA4, EPHA6, EPHA7, EPHB1, EPHB3, EPHB4, EPHB6, EPHX2, EPHX3, EPN2, EPN3, EPOR, EPPK1,
EPRS1, EPS8, EPS8L1, EPS8L2, ERAP1, ERBB2, ERBB3, ERBIN, ERC1, ERC2, ERCC1, ERCC3, ERCC4, ERCC5, ERCC6, ERCC6L2, ERCC8, ERF, ERG, ERG28, ERGIC1, ERGIC2, ERH, ERI1, ERI2,
ERI3, ERICH1, ERICH6, ERLEC1, ERLIN1, ERLN, ERMARD, ERMP1, ERN1, ERO1A, ERO1B, ERP27, ERP29, ERP44, ERRFI1, ERVMER34-1, ERVW-1, ESAM, ESCO1, ESD, ESF1, ESPN, ESR1, ESR2, ESRP1,
ESRP2, ESRRA, ESRRG, ESS2, ESYT1, ESYT2, ESYT3, ETF1, ETFA, ETFB, ETFBKMT, ETFDH, ETFRF1, ETNK1, ETNK2, ETNPPL, ETS1, ETV2, ETV3, ETV4, ETV5, ETV6, EVA1A, EVA1B, EVA1C,
EVI5, EVI5L, EVL, EVPL, EVPLL, EWSR1, EXD1, EXD2, EXD3, EXO1, EXO5, EXOC1, EXOC3, EXOC3L1, EXOC3L4, EXOC4, EXOC5, EXOC6, EXOC6B, EXOSC1, EXOSC10, EXOSC2, EXOSC3, EXOSC4, EXOSC5,
EXOSC6, EXOSC7, EXOSC9, EXPH5, EXT1, EXTL1, EXTL2, EXTL3, EYA1, EYA2, EYA3, EYS, EZH1, EZH2, EZR, F2, F2RL1, F7, F8, FA2H, FAABTP, FAAH, FAAH2, FAAP100, FAAP20,
FAAP24, FADS1, FADS2, FAF1, FAF2, FAHD1, FAHD2A, FAIM, FAM107A, FAM107B, FAM110A, FAM110B, FAM110C, FAM111A, FAM111B, FAM114A2, FAM117A, FAM120A, FAM120AOS, FAM120B, FAM131A, FAM133B, FAM135A, FAM13A, FAM13C,
FAM149B1, FAM156A, FAM161A, FAM161B, FAM162A, FAM167A, FAM167B, FAM168A, FAM168B, FAM169A, FAM171A2, FAM174B, FAM174C, FAM177A1, FAM178B, FAM180A, FAM181A, FAM182B, FAM185A, FAM186A, FAM187A, FAM193A, FAM193B, FAM199X, FAM204A,
FAM20B, FAM216A, FAM217B, FAM219A, FAM219B, FAM220A, FAM222A, FAM222B, FAM227B, FAM228B, FAM229A, FAM229B, FAM234A, FAM234B, FAM241A, FAM25A, FAM25C, FAM25G, FAM3A, FAM3B, FAM3C, FAM3D, FAM43A, FAM47E, FAM50B,
FAM53A, FAM53B, FAM53C, FAM76A, FAM81B, FAM86C1P, FAM89B, FAM90A1, FAM91A1, FAM9C, FAN1, FANCC, FANCD2OS, FANCE, FANCG, FANCI, FANCL, FANCM, FANK1, FAP, FAR1, FAR2, FARP1, FARP2, FARS2,
FAS, FASLG, FASN, FASTK, FASTKD1, FASTKD2, FASTKD3, FAT1, FAT2, FAT3, FAT4, FAU, FAXC, FAXDC2, FBF1, FBH1, FBL, FBLIM1, FBLN1, FBLN2, FBLN5, FBLN7, FBN1, FBN3, FBRS,
FBRSL1, FBXL12, FBXL13, FBXL14, FBXL15, FBXL16, FBXL17, FBXL18, FBXL19, FBXL3, FBXL5, FBXL6, FBXL8, FBXO11, FBXO16, FBXO21, FBXO22, FBXO24, FBXO25, FBXO27, FBXO3, FBXO30, FBXO31, FBXO32, FBXO33,
FBXO34, FBXO36, FBXO38, FBXO4, FBXO41, FBXO42, FBXO44, FBXO45, FBXO46, FBXO47, FBXO48, FBXO5, FBXO9, FBXW11, FBXW2, FBXW4, FBXW5, FBXW7, FBXW8, FCER1G, FCF1, FCGR2A, FCGR3A, FCGR3B, FCGRT,
FCHO2, FCHSD1, FCHSD2, FCRL2, FCRL5, FCSK, FDFT1, FDPS, FDX1, FDXACB1, FDXR, FECH, FEM1B, FER, FERMT1, FERMT2, FERMT3, FES, FEZ2, FEZF1, FFAR2, FGB, FGD2, FGD3, FGD4,
FGD6, FGF1, FGF11, FGF12, FGF13, FGF18, FGF20, FGF22, FGF4, FGF9, FGFR1OP2, FGFR2, FGFR3, FGFR4, FGFRL1, FGGY, FH, FHAD1, FHDC1, FHIP1A, FHIP2A, FHIP2B, FHL2, FHOD1, FIBCD1,
FIBIN, FIBP, FICD, FIG4, FILIP1L, FIRRM, FIS1, FITM2, FIZ1, FKBP10, FKBP11, FKBP14, FKBP15, FKBP1A, FKBP2, FKBP3, FKBP4, FKBP5, FKBP7, FKBP8, FKBPL, FKSG59, FKTN, FLACC1, FLAD1,
FLCN, FLII, FLJ20019, FLNA, FLNB, FLNC, FLOT1, FLRT3, FLT4, FLVCR2, FLYWCH1, FMC1, FMN1, FMNL1, FMNL3, FMO4, FMO5, FMR1, FN3KRP, FNBP1, FNBP1L, FNBP4, FNDC11, FNDC3A, FNDC3B,
FNIP2, FNTA, FNTB, FOLH1, FOLR3, FOS, FOSB, FOSL1, FOSL2, FOXA1, FOXB1, FOXD2, FOXF1, FOXJ2, FOXJ3, FOXK2, FOXL2, FOXL2NB, FOXM1, FOXN2, FOXN3, FOXN4, FOXO1, FOXO3, FOXO4,
FOXO6, FOXP1, FOXP2, FOXP4, FOXQ1, FOXRED1, FOXRED2, FOXS1, FPGS, FPR1, FPR2, FRA10AC1, FRAT1, FRAT2, FREM2, FREY1, FRK, FRMD3, FRMD4A, FRMD4B, FRMD5, FRMD6, FRMD8, FRMPD2, FRRS1,
FRS2, FRS3, FRY, FRYL, FSAF1, FSBP, FSD1, FSD1L, FSIP1, FSIP2, FST, FSTL3, FSTL4, FSTL5, FTCD, FTCDNL1, FTH1, FTL, FTO, FTSJ3, FUCA1, FUCA2, FUNDC2, FURIN, FUS,
FUT2, FUT3, FUT5, FUT8, FUZ, FXN, FXR1, FXR2, FXYD3, FXYD5, FXYD7, FYN, FYRD1, FYTTD1, FZD1, FZD2, FZD3, FZD4, FZD5, FZD6, FZD7, FZD9, FZR1, G0S2, G2E3,
G3BP1, G3BP2, G6PC3, G6PD, GAA, GAB1, GAB2, GABARAP, GABARAPL1, GABARAPL2, GABBR1, GABBR2, GABPA, GABPB1, GABPB2, GABRA1, GABRA3, GABRA5, GABRB3, GABRE, GABRP, GAD1, GADD45A, GADD45B, GADD45G,
GAGE13, GAK, GAL3ST2, GALC, GALE, GALK1, GALK2, GALNS, GALNT10, GALNT11, GALNT12, GALNT14, GALNT16, GALNT18, GALNT3, GALNT4, GALNT6, GALNT7, GALT, GAMT, GAN, GANAB, GANC, GAPDH, GAPVD1,
GAR1, GAREM1, GARIN2, GARIN5B, GARNL3, GARS1, GART, GAS2, GAS2L1, GAS2L3, GAS6, GAS7, GASK1A, GASK1B, GATA2, GATA3, GATA4, GATA6, GATAD1, GATAD2A, GATAD2B, GATC, GATM, GBA1, GBA2,
GBE1, GBP1, GBP4, GBP5, GBP6, GBX1, GCA, GCAT, GCC1, GCDH, GCFC2, GCGR, GCHFR, GCLC, GCLM, GCN1, GCNT2, GCNT3, GCNT7, GCSAM, GDA, GDAP1, GDAP2, GDE1, GDF1,
GDF15, GDF5, GDF9, GDNF, GDPD1, GDPD3, GDPD5, GDPGP1, GEM, GEMIN6, GEMIN7, GET1, GET4, GFAP, GFER, GFI1, GFI1B, GFM1, GFM2, GFOD2, GFPT2, GFRA1, GFRA3, GFUS, GGA1,
GGA2, GGA3, GGACT, GGCT, GGCX, GGH, GGN, GGNBP2, GGPS1, GGT1, GGT5, GGT6, GGT7, GGTLC1, GGTLC2, GH2, GHDC, GHITM, GHR, GHRH, GHRHR, GID8, GIGYF2, GIMAP8, GIN1,
GINM1, GINS1, GINS2, GINS3, GINS4, GIPC1, GIPC2, GIT1, GIT2, GJB3, GJB4, GJB5, GJB6, GJC1, GJC2, GJC3, GK, GK5, GKAP1, GLA, GLB1, GLB1L, GLB1L2, GLCE, GLDC,
GLDN, GLE1, GLG1, GLI2, GLI3, GLI4, GLIPR1L1, GLIPR1L2, GLIPR2, GLMN, GLMP, GLOD5, GLP2R, GLRA1, GLRB, GLRX, GLRX2, GLRX5, GLS, GLS2, GLT8D1, GLT8D2, GLTP, GLTPD2, GLUD1

Transcription factor: GRHL2 (grainyhead like transcription factor 2)
